Set: pcgf2
Species: Homo sapiens
Database: Harmonizome dataset GeneRIF Biological Term Annotations
Description: polycomb group ring finger 2. The protein encoded by this gene contains a RING finger motif and is similar to the polycomb group (PcG) gene products. PcG gene products form complexes via protein-protein interaction and maintain the transcription repression of genes involved in embryogenesis, cell cycles, and tumorigenesis. This protein was shown to act as a negative regulator of transcription and has tumor suppressor activity. The expression of this gene was detected in various tumor cells, but is limited in neural organs in normal tissues. Knockout studies in mice suggested that this protein may negatively regulate the expression of different cytokines, chemokines, and chemokine receptors, and thus plays an important role in lymphocyte differentiation and migration, as well as in immune responses. [provided by RefSeq, Jul 2008] (NCBI Entrez Gene Database, 7703)
Set type: biological term
Association: gene-biological term associations from literature-supported statements describing functions of genes
Measurement: association by literature curation

Genes (4):
BMI1, BCOR, PCGF2, HOXA7
